SLC35G2 (Homo sapiens): relations recorded in curated interaction databases

SLC35G2 interacts with ACAP3 (IntAct/HPRD) [PMID 16169070]; AQP6 (IntAct/BioGRID) [PMID 32296183]; C5AR1 (BioGRID) [PMID 33961781]; CHRAC1 (IntAct/BioGRID) [PMID 28514442]; DDX23 (IntAct/BioGRID) [PMID 28514442]; DDX39A (BioGRID) [PMID 32393512]; DSCC1 (IntAct/BioGRID) [PMID 26186194, 28514442, 33961781]; FAM209A (IntAct/BioGRID) [PMID 32296183]; FCER1G (BioGRID) [PMID 32296183]; FHIP2A (IntAct) [PMID 34882091]; GCGR (BioGRID) [PMID 33961781]; GPR12 (BioGRID) [PMID 33961781]; GRPR (IntAct/BioGRID) [PMID 28514442]; HTR2C (IntAct/BioGRID) [PMID 28514442, 33961781]; MAOB (BioGRID) [PMID 33961781]; MAS1 (IntAct/BioGRID) [PMID 28514442, 33961781]; PCYT2 (BioGRID) [PMID 33961781]; SEMA3F (IntAct/HPRD) [PMID 16169070]; SLC10A6 (IntAct/BioGRID) [PMID 32296183]; SLC15A1 (IntAct/BioGRID) [PMID 28514442]; SLC5A6 (BioGRID) [PMID 33961781]; SPPL2B (IntAct/BioGRID) [PMID 28514442, 33961781]; TGFB1 (BioGRID) [PMID 26186194]; TMEM86B (IntAct/BioGRID) [PMID 32296183].